Organism: Homo sapiens
Source: Enrichr library Rare Diseases AutoRIF Gene Lists
Set type: genes associated with a disease
Resource: https://amp.pharm.mssm.edu/geneshot/

Genes (12):
- AAAS (aladin WD repeat nucleoporin)
- COL4A5 (collagen type IV alpha 5 chain)
- F9 (coagulation factor IX)
- HESX1 (HESX homeobox 1)
- LHX4 (LIM homeobox 4)
- MC2R (melanocortin 2 receptor)
- MRAP (melanocortin 2 receptor accessory protein)
- NR0B1 (nuclear receptor subfamily 0 group B member 1)
- POMC (proopiomelanocortin)
- RNF113A (ring finger protein 113A)
- SOX2 (SRY-box transcription factor 2)
- SOX3 (SRY-box transcription factor 3)

Set: Panhypopituitarism X-linked
